Set: Mental Disorders
Species: Homo sapiens
Database: Enrichr library PhenGenI Association 2021
Set type: genes mapped to variants associated with a trait
Resource: https://www.ncbi.nlm.nih.gov/gap/phegeni

Genes (200):
PTPRN2, NPAS3, PRKCE, INTS7, POU3F4, RPL23AP50, LINC02872, HNRNPCP10, RPL3P7, SHC4, LINC00880, PTPRU, CACNB2, FAM81A, SPINK4, RNY4P22, ERC2, ADH5P2, PHF8, KRTAP4-8, IFNG, COL2A1, GSN-AS1, NGF, CMYA5,
SNRK, CYCSP44, RPL15P15, KDM4C, RDH14, SORBS1, COL4A2, RPS27AP4, PPIAP14, NTM, HNRNPA1P70, PTGER4, BUD13, ELL2P2, MYO18B, R3HDM2P1, BCAS1, SLC45A4, ADAM19, LINC02915, HSPA9P2, VAT1L, SLC35F4, HNRNPA3P3, PRKCQ,
RNA5SP347, MAD1L1, PGPEP1, MROH4P, CTR9, HACE1, SYT6, ARIH2P1, IRX1, RFX2, KRT8P21, HNF1B, CYP1D1P, SHH, CELF5, KLHL29, LRRC4C, RPL18P8, RPS17P17, MYOM2, PSMC6P2, SAA2-SAA4, TMX3, KRTAP4-7, GPR20,
LOC100506457, MATN1, TRPS1, LINC02906, TPT1P9, NDUFA5P9, MCC, STMN4, RBFOX1, PRDX2P4, RPL22P22, B3GALT5, BAGE2, JCAD, RUFY1, LOC399716, CRYBB1, MIR548H4, EFNA5, RPL9P21, CACNA2D3, NALCN, IFT88, ADAMTS6, MIR6836,
RPS6P22, OGFRP1, SMARCAD1, KATNBL1P4, UST, KAT2B, SENP1, CST7, RNF32-DT, PYDC2, RPS7P6, B4GALT1-AS1, HTR1E, CYCSP16, GPM6A, NREP, CRYBA4, RBMX2P4, HMGB1P47, TTC39B, UNGP2, LINC01020, MTND5P4, RPL18P7, FAM110B,
SAXO6, CTNND2, MIR6828, NUBPL, DAPK1, MIR378J, POMGNT2, LINC02694, VPS13C, CACNA2D1, BPI, FGF12, WSCD2, EEF1A1P39, GPC6, LINC00603, ANXA1, SLC39A12, METTL15P2, STOM, CTD-2154B17.1, NALCN-AS1, CACNG4, LINC00598, PAQR5,
CAND1.11, DIPK1A, SYNDIG1, SIM1, LOC101927874, BRINP1, SNTB1, MTL3P, CNTN5, MRTFA, RPL30P10, NPM1P10, SEMA6D, EIF2AP4, ARHGAP5-AS1, FBLN1, LRRIQ3, HMGB1P18, RNA5SP87, MTX3, ATP6V1B2, KCNS3, DOCK6, EEF1A1P14, SAA2,
IRAG1, ARL4A, COL28A1, NCKAP5, RIN2, KCNT2, TPTE, PNRC1, ATP8A2, SGO1, DMD, SGO1-AS1, LHPP, SNX8, BRWD1, SLC7A14, MRPL57P1, CNTNAP2, DLGAP1-AS5, ABCD1, LOC101928445, CACNG5, VENTXP7, LINC00558, ARC
